Organism: Homo sapiens
Source: Human Phenotype Ontology gene annotations

Genes with this phenotype in their diseases (1):
- NR6A1 (nuclear receptor subfamily 6 group A member 1): oculovertebral syndrome (OMIM:621277, 1/1)

Phenotype: Hemorrhoids
Enlarged, bulging blood vessels in and around the anus often associated with rectal bleeding, itching, and pain.
Identifier: HP:0032551
Synonyms: Haemorrhoids; Piles
Parent terms: is a Abnormal rectum morphology
